Disease: spermatogenic failure 5
Species: Rattus norvegicus
Database: Rat Genome Database disease ontology annotations
Description: A spermatogenic failure that is characterized by autosomal recessive inheritance of large-headed, multiflagellar, polyploid spermatozoa that has material basis in mutation in the AURKC gene on chromosome 19q13.
Identifier: DOID:0070183
Synonyms: Infertility associated with multi-tailed spermatozoa and excessive deoxyribonucleic acid; infertility associated with multi-tailed spermatozoa and excessive DNA; infertility associated with multitailed spermatozoa and excessive DNA; macrocephalic sperm head syndrome; male infertility due to macrozoospermia; male infertility with large-headed, multiflagellar, polyploid spermatozoa
Parent terms: is a autosomal recessive disease; is a spermatogenic failure
Evidence codes: ISO sequence orthology

Genes annotated directly (9):
- Aurkc (aurora kinase C): ISO from CTD; ISO from OMIM; ISO from ClinVar PMID:19147683
- Chd7 (chromodomain helicase DNA binding protein 7): ISO from ClinVar PMID:23533228
- Dhx37 (DEAH-box helicase 37): ISO from ClinVar PMID:25741868
- Dnhd1 (dynein heavy chain domain 1): ISO from ClinVar PMID:25741868
- Dyrk1a (dual specificity tyrosine phosphorylation regulated kinase 1A): ISO from ClinVar PMID:25741868
- Kmt2d (lysine methyltransferase 2D): ISO from ClinVar PMID:25741868
- Prok2 (prokineticin 2): ISO from ClinVar PMID:25741868
- Tp63 (tumor protein p63): ISO from ClinVar PMID:25741868
- Ttc29 (tetratricopeptide repeat domain 29): ISO from ClinVar PMID:25741868
